# copper ion binding (GO:0005507)

Organism: Caenorhabditis elegans
Source: WormEnrichr library Coexpression Predicted GO Molecular Function 2018
Set type: genes predicted for the term from their co-expression with genes already linked to it

Genes (118):
abhd-5.1, abhd-5.2, acl-12, aex-4, agt-1, alh-2, ant-1.2, arx-5, arx-7, asp-17, bcmo-2, best-15, best-20, best-5, C18B2.4, C25G4.2, C38C3.4, C47G2.3, cal-2, cdc-50.B, cex-1, clp-4, comt-3, comt-4, comt-5,
cpt-3, cri-2, ctl-1, ctl-3, cyp-33C7, cyp-34A2, cyp-34A5, cyp-34A8, cyp-34A9, cyp-35B1, cysl-3, D2021.4, D2030.2, dhfr-1, dhrs-4, djr-1.2, F35H10.5, F47E1.2, F56D2.5, fat-5, flp-22, ftn-1, gtf-2A2, hex-1, hint-3,
his-35, hizr-1, hpo-18, hzl-1, inx-8, inx-9, iscu-1, kgb-2, klo-1, lgmn-1, lipl-4, lsm-5, M02B7.2, mtl-1, mtq-2, nape-1, nex-1, nex-3, nlp-29, nlp-40, npr-17, nxt-1, psd-1, pvf-1, R02D3.8,
R07E3.4, R11F4.1, R12E2.13, rab-39, rhi-1, rpb-11, rps-29, scrm-1, scrm-4, seb-2, sek-4, sod-1, sod-3, spp-1, sra-14, srp-2, srp-8, swt-1, swt-6, szy-2, tat-4, tbb-6, tli-1, tps-1, twk-5,
twk-7, ubc-8, ugt-27, ugt-41, unc-108, vem-1, Y18D10A.23, Y32F6A.5, Y40H7A.10, Y43C5A.3, Y4C6B.2, Y51B9A.9, Y62E10A.13, Y9C9A.16, ZC266.1, ZK1290.5, ZK550.6, znf-593
